Organism: Drosophila melanogaster
Source: FlyBase phenotype annotations (phenotypic class, or the anatomical structure affected)

Genes whose perturbation gives this phenotype (1):
- Egfr (Epidermal growth factor receptor): Egfr<top-CA> PMID:28306127; Egfr<f7> PMID:28306127

Phenotype: ventral histoblast nest abdominal 3
Bilaterally-paired histoblast nest found in the epidermis of abdominal segment 3. This nest is found in a ventral position and contains approximately 15 cells.
Identifier: FBbt:00001821
Parent terms: is a ventral histoblast nest abdominal; part of larval abdominal segment 3
